absent male preputial gland
Mus musculus, Mouse Genome Informatics, Mammalian Phenotype annotations of single-gene genotypes

a lack of the sebaceous glands of the corona and neck of the glans penis

Identifier: MP:0006401
Synonyms: absent male preputial glands; absent Tyson's gland; absent Tyson's glands
Parent terms: is a abnormal male preputial gland morphology

Genes whose perturbation gives this phenotype (4):
- Hoxd13 (homeobox D13): Hoxd13<spdh>/Hoxd13<spdh> PMID:9580668; Hoxd13<Dyc>/Hoxd13<Dyc> PMID:19546318
- Apc (APC, WNT signaling pathway regulator): Apc<tm1Rfo>/Apc<tm1Rfo> PMID:10346819
- Kiss1r (KISS1 receptor): Kiss1r<tm1Coll>/Kiss1r<tm1Coll> PMID:14573733; Kiss1r<tm1Gstn>/Kiss1r<tm1Gstn> PMID:14652023
- Eda (ectodysplasin-A): Eda<Ta-6J>/Y PMID:14506134
